GO term: caspase binding
Species: Danio rerio
Database: Gene Ontology annotations
Description: Binding to a caspase family protein.
Identifier: GO:0089720
Parent terms: is a protease binding
Aspect: molecular function
Evidence codes: IBA biological aspect of ancestor

Genes annotated directly (3):
- casp3b (caspase 3, apoptosis-related cysteine peptidase b): enables, IBA
- fadd (Fas associated via death domain): enables, IBA
- casp17 (caspase 17, apoptosis-related cysteine peptidase): enables, IBA
